PD182778
Homo sapiens, Probes & Drugs

Targets (16):
- GABRB3 (gamma-aminobutyric acid type A receptor subunit beta3): biochemical pActivity 6.91
- GABRG2 (gamma-aminobutyric acid type A receptor subunit gamma2): biochemical pActivity 6.91
- GABRA5 (gamma-aminobutyric acid type A receptor subunit alpha5): biochemical pActivity 6.91
- GABRQ (gamma-aminobutyric acid type A receptor subunit theta): biochemical pActivity 6.91
- GABRA4 (gamma-aminobutyric acid type A receptor subunit alpha4): biochemical pActivity 6.91
- GABRA6 (gamma-aminobutyric acid type A receptor subunit alpha6): biochemical pActivity 6.91
- GABRE (gamma-aminobutyric acid type A receptor subunit epsilon): biochemical pActivity 6.91
- GABRG3 (gamma-aminobutyric acid type A receptor subunit gamma3): biochemical pActivity 6.91
- GABRA3 (gamma-aminobutyric acid type A receptor subunit alpha3): biochemical pActivity 6.91
- GABRG1 (gamma-aminobutyric acid type A receptor subunit gamma1): biochemical pActivity 6.91
- GABRB1 (gamma-aminobutyric acid type A receptor subunit beta1): biochemical pActivity 6.91
- GABRB2 (gamma-aminobutyric acid type A receptor subunit beta2): biochemical pActivity 6.91
- GABRA2 (gamma-aminobutyric acid type A receptor subunit alpha2): biochemical pActivity 6.91
- GABRA1 (gamma-aminobutyric acid type A receptor subunit alpha1): biochemical pActivity 6.91
- GABRD (gamma-aminobutyric acid type A receptor subunit delta): biochemical pActivity 6.91
- GABRP (gamma-aminobutyric acid type A receptor subunit pi): biochemical pActivity 6.91
